Organism: Gallus gallus
Source: Gene Ontology annotations
Aspect: biological process
Evidence codes: IBA biological aspect of ancestor; IEA electronic annotation

Genes annotated directly (3):
- CBS (cystathionine beta-synthase): involved in, IEA
- NUDT1 (nudix hydrolase 1): involved in, IEA; IBA
- NUDT15 (nudix hydrolase 15): involved in, IEA

GO term: DNA protection
Any process in which DNA is protected from damage by, for example, oxidative stress.
Identifier: GO:0042262
Parent terms: is a DNA metabolic process; is a cellular response to stress
